microRNA set: extracellular space (GO:0005615)
Species: Gallus gallus
Database: miEAA, GO Annotations indirect mature

microRNAs (3):
gga-miR-221-3p gga-miR-124a-3p gga-miR-1764-3p
